Pleurisy
Homo sapiens, DisGeNET, curated associations

UMLS: C0032231
Class: Disease or Syndrome

Associated genes (6):
- IL10 (interleukin 10): score 0.40; CTD; 1 papers
- TNF (tumor necrosis factor): score 0.33; CTD; 1 papers
- IL1B (interleukin 1 beta): score 0.31; CTD; 1 papers
- ICAM1 (intercellular adhesion molecule 1): score 0.30; CTD; 1 papers
- IL6 (interleukin 6): score 0.30; CTD; 1 papers
- SELP (selectin P): score 0.30; CTD; 1 papers
